Organism: Mus musculus
Source: Gene Ontology annotations
Aspect: biological process
Evidence codes: IDA direct assay; IEA electronic annotation; IMP mutant phenotype

Genes annotated directly (10):
- Ighg (Immunoglobulin heavy chain (gamma polypeptide)): involved in, IEA
- Ighg3 (Immunoglobulin heavy constant gamma 3): acts upstream of or within, IDA PMID:11901193
- Ighg2c (immunoglobulin heavy constant gamma 2C): involved in, IEA
- Ighg2b (immunoglobulin heavy constant gamma 2B): acts upstream of or within, IDA PMID:11901193 | involved in, IEA
- Ighg1 (immunoglobulin heavy constant gamma 1 (G1m marker)): acts upstream of or within, IDA PMID:11901193; IDA PMID:9834201 | involved in, IEA
- Fcgr3 (Fc receptor, IgG, low affinity III): acts upstream of or within, IMP PMID:11911824; IMP PMID:9834201
- Ighg2a (immunoglobulin heavy constant gamma 2A): acts upstream of or within, IDA PMID:11901193; IDA PMID:11911824; IDA PMID:9834201 | involved in, IEA
- C3 (complement component 3): acts upstream of or within, IMP PMID:11901193
- Fcer1g (Fc receptor, IgE, high affinity I, gamma polypeptide): acts upstream of or within, IMP PMID:11901193; IMP PMID:11911824; IMP PMID:8976192
- Fcgr1 (Fc receptor, IgG, high affinity I): acts upstream of or within, IMP PMID:11911824

GO term: positive regulation of type IIa hypersensitivity
Any process that activates or increases the frequency, rate or extent of type IIa hypersensitivity, a type of inflammatory response.
Identifier: GO:0001798
Synonyms: up regulation of type IIa hypersensitivity; up-regulation of type IIa hypersensitivity; upregulation of type IIa hypersensitivity
Parent terms: is a regulation of type IIa hypersensitivity; is a positive regulation of type II hypersensitivity
Regulates: positively regulates type IIa hypersensitivity
